Organism: Rattus norvegicus
Source: Rat Genome Database disease ontology annotations
Evidence codes: ISO sequence orthology

Genes annotated directly (1):
- Kcnj11 (potassium inwardly-rectifying channel, subfamily J, member 11): ISO from OMIM; ISO from ClinVar PMID:10204114

Disease: familial hyperinsulinemic hypoglycemia 2
A hyperinsulinemic hypoglycemia characterized by autosomal recessive inheritance of severe hyperinsulinemic hypoglycemia that is resistant to diazoxide treatment that has material basis in mutation in the KCNJ11 gene on chromosome 11p15.1.
Identifier: DOID:0070218
Synonyms: autosomal recessive hyperinsulinemic hypoglycemia due to Kir6.2 deficiency; HHF2
Parent terms: is a autosomal dominant disease; is a autosomal recessive disease; is a hyperinsulinemic hypoglycemia
